GO term: phosphopyruvate hydratase complex
Species: Candidozyma auris
Database: Gene Ontology annotations
Description: A multimeric enzyme complex, usually a dimer or an octamer, that catalyzes the conversion of 2-phospho-D-glycerate to phosphoenolpyruvate and water.
Identifier: GO:0000015
Synonyms: enolase complex
Parent terms: is a catalytic complex; part of cytosol
Aspect: cellular component
Evidence codes: IEA electronic annotation

Genes annotated directly (1):
- CJI97_000275: part of, IEA
